microRNA set: SLC14A1
Species: Homo sapiens
Database: miEAA, NPInter mature

microRNAs (8):
hsa-miR-93-3p, hsa-miR-548o-3p, hsa-miR-4327, hsa-miR-376a-5p, hsa-miR-200a-3p, hsa-miR-9-3p, hsa-miR-1305, hsa-miR-141-3p
